COX14 (Homo sapiens): relations recorded in curated interaction databases

COX14 interacts with ABCD3 (IntAct/BioGRID) [PMID 29568061]; ACBD5 (IntAct/BioGRID) [PMID 29568061]; ACOT1 (IntAct/BioGRID) [PMID 29568061]; AFG3L2 (IntAct/BioGRID) [PMID 29568061]; AK2 (IntAct/BioGRID) [PMID 29568061]; AKAP1 (IntAct/BioGRID) [PMID 29568061]; ALDH3A2 (IntAct/BioGRID) [PMID 29568061]; ARF4 (IntAct/BioGRID) [PMID 29568061]; ATAD3B (IntAct/BioGRID) [PMID 29568061]; ATP5F1B (IntAct/BioGRID) [PMID 29568061]; ATP5F1C (IntAct/BioGRID) [PMID 29568061]; ATP5PO (IntAct/BioGRID) [PMID 29568061]; ATP6V1F (IntAct/BioGRID) [PMID 29568061]; ATPAF1 (IntAct/BioGRID) [PMID 29568061]; BCL2L13 (IntAct/BioGRID) [PMID 29568061]; C9orf72 (IntAct/BioGRID) [PMID 29568061]; CALU (IntAct/BioGRID) [PMID 29568061]; CCDC47 (IntAct/BioGRID) [PMID 29568061]; CDCA3 (IntAct/BioGRID) [PMID 29568061]; CHCHD3 (IntAct/BioGRID) [PMID 29568061]; CKAP4 (IntAct/BioGRID) [PMID 29568061]; CLPB (IntAct/BioGRID) [PMID 29568061]; CLPP (IntAct/BioGRID) [PMID 29568061]; CLPX (IntAct/BioGRID) [PMID 29568061]; CMC1 (IntAct) [PMID 23260140].
COX14 interacts with COA3 (IntAct/BioGRID) [PMID 23260140, 33961781]; COA6 (IntAct/BioGRID) [PMID 29568061]; COA7 (IntAct/BioGRID) [PMID 29568061]; COPE (IntAct/BioGRID) [PMID 29568061]; COX15 (IntAct/BioGRID) [PMID 29568061]; COX17 (IntAct/BioGRID) [PMID 22356826, 29568061]; COX4I1 (IntAct/BioGRID) [PMID 29568061]; COX5A (IntAct/BioGRID) [PMID 29568061]; COX5B (IntAct/BioGRID) [PMID 29568061]; COX6B1 (IntAct/BioGRID) [PMID 29568061]; CPOX (IntAct/BioGRID) [PMID 29568061]; DLST (IntAct/BioGRID) [PMID 29568061]; DNAJC11 (IntAct/BioGRID) [PMID 29568061]; DNM1L (IntAct/BioGRID) [PMID 29568061]; ECH1 (IntAct/BioGRID) [PMID 29568061]; EHBP1 (IntAct/BioGRID) [PMID 29568061]; ENDOG (IntAct/BioGRID) [PMID 29568061]; ERAL1 (IntAct/BioGRID) [PMID 29568061]; ETFA (IntAct/BioGRID) [PMID 29568061]; ETFB (IntAct/BioGRID) [PMID 29568061]; EXD2 (IntAct/BioGRID) [PMID 29568061]; FAM136A (IntAct/BioGRID) [PMID 29568061]; GLS (IntAct/BioGRID) [PMID 29568061]; GNB2 (IntAct/BioGRID) [PMID 29568061]; GOLGA3 (IntAct/BioGRID) [PMID 29568061].
COX14 interacts with HADHA (IntAct/BioGRID) [PMID 29568061]; HAX1 (IntAct/BioGRID) [PMID 29568061]; HCCS (IntAct/BioGRID) [PMID 29568061]; HK1 (IntAct/BioGRID) [PMID 29568061]; HK2 (IntAct/BioGRID) [PMID 29568061]; HNF4A (BIND) [PMID 14988562]; HYOU1 (IntAct/BioGRID) [PMID 29568061]; IARS2 (IntAct/BioGRID) [PMID 29568061]; IMMT (IntAct/BioGRID) [PMID 29568061]; KARS1 (IntAct/BioGRID) [PMID 29568061]; KIAA1191 (IntAct/BioGRID) [PMID 29568061]; LACTB (IntAct/BioGRID) [PMID 29568061]; LETM1 (IntAct/BioGRID) [PMID 29568061]; LMNA (BioGRID) [PMID 24623722]; MAVS (IntAct/BioGRID) [PMID 29568061]; MESD (IntAct/BioGRID) [PMID 32296183]; MFF (IntAct/BioGRID) [PMID 29568061]; MICU1 (IntAct/BioGRID) [PMID 29568061]; MIX23 (IntAct/BioGRID) [PMID 29568061]; MRPL11 (IntAct/BioGRID) [PMID 29568061]; MRPL40 (IntAct) [PMID 23260140]; MRPL46 (IntAct) [PMID 23260140]; MRPL48 (IntAct) [PMID 23260140]; MRPS24 (IntAct/BioGRID) [PMID 29568061]; MT-CO1 (IntAct/BioGRID) [PMID 22356826, 23260140].
COX14 interacts with MT-CO2 (IntAct/BioGRID) [PMID 29568061]; MTARC2 (IntAct/BioGRID) [PMID 29568061]; MTX2 (IntAct/BioGRID) [PMID 29568061]; MTX3 (IntAct/BioGRID) [PMID 29568061]; NDUFA13 (IntAct/BioGRID) [PMID 29568061]; NDUFA2 (IntAct/BioGRID) [PMID 29568061]; NDUFA5 (IntAct/BioGRID) [PMID 29568061]; NDUFA6 (IntAct/BioGRID) [PMID 29568061]; NDUFA7 (IntAct/BioGRID) [PMID 29568061]; NDUFA8 (IntAct/BioGRID) [PMID 29568061]; NDUFA9 (IntAct/BioGRID) [PMID 29568061]; NDUFAF4 (IntAct/BioGRID) [PMID 29568061]; NDUFS1 (IntAct/BioGRID) [PMID 29568061]; NDUFS2 (IntAct/BioGRID) [PMID 29568061]; NDUFS3 (IntAct/BioGRID) [PMID 29568061]; NDUFS6 (IntAct/BioGRID) [PMID 29568061]; NDUFS7 (IntAct/BioGRID) [PMID 29568061]; NDUFS8 (IntAct/BioGRID) [PMID 29568061]; NDUFV1 (IntAct/BioGRID) [PMID 29568061]; NME3 (IntAct/BioGRID) [PMID 29568061]; NSF (IntAct/BioGRID) [PMID 29568061]; NUDT19 (IntAct/BioGRID) [PMID 29568061]; NUP155 (IntAct/BioGRID) [PMID 29568061]; NUP205 (IntAct/BioGRID) [PMID 29568061]; NUP43 (IntAct/BioGRID) [PMID 29568061].
COX14 interacts with NUP93 (IntAct/BioGRID) [PMID 29568061]; OBSL1 (BioGRID) [PMID 31343991]; OCIAD1 (IntAct/BioGRID) [PMID 29568061]; OGDH (IntAct/BioGRID) [PMID 29568061]; P4HA1 (IntAct/BioGRID) [PMID 29568061]; PDIA4 (IntAct/BioGRID) [PMID 29568061]; PEX5 (IntAct/BioGRID) [PMID 29568061]; PGRMC2 (IntAct/BioGRID) [PMID 29568061]; PTCD3 (IntAct/BioGRID) [PMID 29568061]; PTPN1 (IntAct/BioGRID) [PMID 29568061]; PYCR1 (IntAct/BioGRID) [PMID 29568061]; PYCR2 (IntAct/BioGRID) [PMID 29568061]; RDH13 (IntAct) [PMID 23260140]; RHOT2 (IntAct/BioGRID) [PMID 29568061]; SAMM50 (IntAct/BioGRID) [PMID 29568061]; SCO1 (IntAct/BioGRID) [PMID 29568061]; SEC16A (IntAct/BioGRID) [PMID 29568061]; SHMT2 (IntAct/BioGRID) [PMID 29568061]; SLC25A12 (IntAct/BioGRID) [PMID 29568061]; SLC25A13 (IntAct/BioGRID) [PMID 29568061]; SLC25A5 (IntAct) [PMID 23260140]; SLC25A6 (IntAct) [PMID 23260140]; SMCR8 (IntAct/BioGRID) [PMID 29568061]; SMIM12 (IntAct/BioGRID) [PMID 29568061]; SMIM20 (IntAct) [PMID 23260140].
COX14 interacts with SNAP29 (IntAct/BioGRID) [PMID 29568061]; SPPL2B (BioGRID) [PMID 33961781]; SRPRA (IntAct/BioGRID) [PMID 29568061]; ST13P4 (IntAct/BioGRID) [PMID 29568061]; STIM1 (IntAct/BioGRID) [PMID 29568061]; STT3A (IntAct/BioGRID) [PMID 29568061]; SURF1 (IntAct) [PMID 23260140]; SYAP1 (IntAct/BioGRID) [PMID 29568061]; TACC1 (IntAct/BioGRID) [PMID 29568061]; TACO1 (IntAct/BioGRID) [PMID 29568061]; TDRKH (IntAct/BioGRID) [PMID 29568061]; TIMM13 (IntAct/BioGRID) [PMID 29568061]; TIMM21 (IntAct) [PMID 23260140]; TIMM44 (IntAct/BioGRID) [PMID 29568061]; TIMM50 (IntAct/BioGRID) [PMID 29568061]; TIMM8A (IntAct/BioGRID) [PMID 29568061]; TIMM8B (IntAct/BioGRID) [PMID 29568061]; TMEM223 (IntAct) [PMID 23260140]; TMEM31 (BioGRID) [PMID 32296183]; TOMM22 (IntAct/BioGRID) [PMID 29568061]; TOMM70 (IntAct/BioGRID) [PMID 29568061]; TRIAP1 (IntAct/BioGRID) [PMID 29568061]; TTC19 (IntAct/BioGRID) [PMID 29568061]; TXNDC9 (IntAct/BioGRID) [PMID 29568061]; USP30 (IntAct/BioGRID) [PMID 29568061].
COX14 interacts with VAPA (IntAct/BioGRID) [PMID 29568061]; VAPB (IntAct/BioGRID) [PMID 29568061]; WDR41 (IntAct/BioGRID) [PMID 29568061]; WDR6 (IntAct/BioGRID) [PMID 29568061]; YKT6 (IntAct/BioGRID) [PMID 29568061]; YME1L1 (IntAct/BioGRID) [PMID 29568061]; ZC3HAV1 (IntAct/BioGRID) [PMID 29568061].
COX14 is in a complex with CMC1 (CORUM) [PMID 23260140]; COA1 (CORUM) [PMID 23260140]; COA3 (CORUM) [PMID 23260140]; COX15 (CORUM) [PMID 23260140]; COX16 (CORUM) [PMID 23260140]; COX4I1 (CORUM) [PMID 23260140]; COX5A (CORUM) [PMID 23260140]; COX6C (CORUM) [PMID 23260140]; MT-CO1 (CORUM) [PMID 23260140]; MT-CO2 (CORUM) [PMID 23260140]; MT-CO3 (CORUM) [PMID 23260140]; SURF1 (CORUM) [PMID 23260140]; TIMM21 (CORUM) [PMID 23260140].